PMC6547541-13059 2019 1713 MOESM2 ESM.xlsx-Betw DN-Unnamed 65
Homo sapiens, Enrichr library Rummagene signatures

Study: PMC6547541
Set type: gene sets mined from supplementary tables of open-access papers
Resource: https://rummagene.com/

Labelled down (47):
- JUN (Jun proto-oncogene, AP-1 transcription factor subunit)
- MATR3 (matrin 3)
- MED1 (mediator complex subunit 1)
- MED12 (mediator complex subunit 12)
- MORF4L2 (mortality factor 4 like 2)
- MTA2 (metastasis associated 1 family member 2)
- NOTCH3 (notch receptor 3)
- NPNT (nephronectin)
- NR1H4 (nuclear receptor subfamily 1 group H member 4)
- NUP85 (nucleoporin 85)
- OVOL1 (ovo like transcriptional repressor 1)
- PKHD1 (PKHD1 ciliary IPT domain containing fibrocystin/polyductin)
- PRDM16 (PR/SET domain 16)
- PRRX1 (paired related homeobox 1)
- PSMD2 (proteasome 26S subunit ubiquitin receptor, non-ATPase 2)
- PTPN22 (protein tyrosine phosphatase non-receptor type 22)
- RALA (RAS like proto-oncogene A)
- REL (REL proto-oncogene, NF-kB subunit)
- RELA (RELA proto-oncogene, NF-kB subunit)
- RNF40 (ring finger protein 40)
- RPS23 (ribosomal protein S23)
- RUNX1 (RUNX family transcription factor 1)
- SAV1 (salvador family WW domain containing protein 1)
- SFRP5 (secreted frizzled related protein 5)
- SLC9A1 (solute carrier family 9 member A1)
- SMAD1 (SMAD family member 1)
- SMARCA4 (SWI/SNF related BAF chromatin remodeling complex subunit ATPase 4)
- SMARCD1 (SWI/SNF related BAF chromatin remodeling complex subunit D1)
- SMO (smoothened, frizzled class receptor)
- SNCA (synuclein alpha)
- SNX6 (sorting nexin 6)
- SRPK1 (SRSF protein kinase 1)
- SSB (small RNA binding exonuclease protection factor La)
- SSU72 (SSU72 homolog, RNA polymerase II CTD phosphatase)
- TAF6 (TATA-box binding protein associated factor 6)
- TAGLN3 (transgelin 3)
- TFE3 (transcription factor binding to IGHM enhancer 3)
- TMEM203 (transmembrane protein 203)
- TRAF7 (TNF receptor associated factor 7)
- TRPV4 (transient receptor potential cation channel subfamily V member 4)
- WDR1 (WD repeat domain 1)
- WDR5 (WD repeat domain 5)
- WWC1 (WW and C2 domain containing 1)
- YAP1 (Yes1 associated transcriptional regulator)
- ZBTB45 (zinc finger and BTB domain containing 45)
- ZC3H12A (zinc finger CCCH-type containing 12A)
- ZNF207 (zinc finger protein 207)
